Nf1
Mus musculus, miEAA, miRTarBase mature

microRNAs (13):
mmu-miR-541-5p mmu-miR-24-3p mmu-miR-758-3p mmu-miR-301b-3p mmu-miR-17-5p mmu-miR-149-5p mmu-miR-223-3p mmu-miR-9-5p mmu-miR-137-3p mmu-miR-128-3p mmu-miR-34b-5p mmu-miR-15a-5p mmu-miR-103-3p
